Organism: Homo sapiens
Source: miEAA, NPInter mature

microRNAs (1):
hsa-miR-106a-3p

microRNA set: RP11-59D5 B.2
